# NOX1

Organism: Homo sapiens
Source: Harmonizome dataset Pathway Commons Protein-Protein Interactions
Set type: interacting protein
Association: protein-protein associations from low-throughput or high-throughput protein-protein interaction data
Measurement: association by data aggregation

NADPH oxidase 1. This gene encodes a member of the NADPH oxidase family of enzymes responsible for the catalytic one-electron transfer of oxygen to generate superoxide or hydrogen peroxide. Alternatively spliced transcript variants encoding multiple isoforms have been observed for this gene. [provided by RefSeq, Nov 2012] (NCBI Entrez Gene Database, 27035)

Genes (7):
- CYBA (cytochrome b-245 alpha chain)
- CYBB (cytochrome b-245 beta chain)
- NOXA1 (NADPH oxidase activator 1)
- NOXO1 (NADPH oxidase organizer 1)
- RAC1 (Rac family small GTPase 1)
- RFK (riboflavin kinase)
- TNFRSF1A (TNF receptor superfamily member 1A)

Link: http://www.ncbi.nlm.nih.gov/gene/27035
